vascular endothelial growth factor receptor binding
Rattus norvegicus, Gene Ontology annotations

Binding to a vascular endothelial growth factor receptor.

Identifier: GO:0005172
Synonyms: VEGF receptor binding; VEGFR binding
Parent terms: is a cytokine receptor binding; is a growth factor receptor binding
Child terms with annotated genes: vascular endothelial growth factor receptor 1 binding (3); vascular endothelial growth factor receptor 2 binding (8); vascular endothelial growth factor receptor 3 binding (2)
Aspect: molecular function
Evidence codes: IBA biological aspect of ancestor; IDA direct assay; IEA electronic annotation; IMP mutant phenotype; ISO sequence orthology; TAS traceable author statement

Genes annotated directly (5):
- Cd2ap (CD2-associated protein): enables, IDA PMID:15001553
- Pgf (placental growth factor): enables, TAS PMID:7706320; IBA
- Vegfa (vascular endothelial growth factor A): enables, TAS PMID:12181492; IBA; ISO
- Vegfb (vascular endothelial growth factor B): enables, IBA
- Vegfd (vascular endothelial growth factor D): enables, IMP PMID:11683876; IBA; IEA; ISO

Further genes annotated to more specific terms (8):
Itgb3, Dab2ip, Ccdc88a, Grem1, Pdcl3, Cadm4, Cdh5, Vegfc
